# PMC9869801-nsa-16-1.nxml--Top Ten Proteins Up- And Downregulated Relative To The Control Group

Organism: Homo sapiens
Source: Enrichr library Rummagene signatures
Set type: gene sets mined from supplementary tables of open-access papers
Resource: https://rummagene.com/

Labelled up (11):
- CAVIN4 (caveolae associated protein 4)
- CD59 (CD59 molecule (CD59 blood group))
- CNN3 (calponin 3)
- HDAC2 (histone deacetylase 2)
- HRNR (hornerin)
- HSD17B4 (hydroxysteroid 17-beta dehydrogenase 4)
- KRT9 (keratin 9)
- RPS3 (ribosomal protein S3)
- SOD2 (superoxide dismutase 2)
- STOML2 (stomatin like 2)
- TTN (titin)

Study: PMC9869801
